# heparan sulfate N-sulfotransferase activity

Organism: Macaca mulatta
Source: Gene Ontology annotations
Aspect: molecular function
Evidence codes: IBA biological aspect of ancestor; IEA electronic annotation

Catalysis of the reaction: 3'-phosphoadenylyl sulfate + alpha-D-glucosaminyl-[heparan sulfate](n) = adenosine 3',5'-bisphosphate + 2 H+ + N-sulfo-alpha-D-glucosaminyl-[heparan sulfate](n).

Genes annotated directly (4):
- NDST2 (N-deacetylase and N-sulfotransferase 2): enables, IBA; IEA
- NDST1 (N-deacetylase and N-sulfotransferase 1): enables, IEA
- NDST3 (N-deacetylase and N-sulfotransferase 3): enables, IBA; IEA
- NDST4 (N-deacetylase and N-sulfotransferase 4): enables, IBA; IEA

Identifier: GO:0015016
Synonyms: [heparan sulfate]-glucosamine N-sulfotransferase activity; [heparan sulphate]-glucosamine N-sulphotransferase activity; desulfoheparin sulfotransferase activity; heparin-glucosamine N-sulfotransferase activity; heparitin N-sulfotransferase activity; heparitin N-sulphotransferase activity
Parent terms: is a heparan sulfate sulfotransferase activity
